Set: atxn2
Species: Homo sapiens
Database: Harmonizome dataset GeneRIF Biological Term Annotations
Description: ataxin 2. The autosomal dominant cerebellar ataxias (ADCA) are a heterogeneous group of neurodegenerative disorders characterized by progressive degeneration of the cerebellum, brain stem and spinal cord. Clinically, ADCA has been divided into three groups: ADCA types I-III. Defects in this gene are the cause of spinocerebellar ataxia type 2 (SCA2). SCA2 belongs to the autosomal dominant cerebellar ataxias type I (ADCA I) which are characterized by cerebellar ataxia in combination with additional clinical features like optic atrophy, ophthalmoplegia, bulbar and extrapyramidal signs, peripheral neuropathy and dementia. SCA2 is caused by expansion of a CAG repeat in the coding region of this gene. This locus has been mapped to chromosome 12, and it has been determined that the diseased allele contains 37-50 CAG repeats, compared to 17-29 in the normal allele. Longer expansions result in earlier onset of the disease. Alternatively spliced transcript variants encoding different isoforms have been identified but their full length sequence has not been determined. [provided by RefSeq, Jan 2010] (NCBI Entrez Gene Database, 6311)
Set type: biological term
Association: gene-biological term associations from literature-supported statements describing functions of genes
Measurement: association by literature curation

Genes (5):
SH2B3 C9orf72 ETS1 ATXN2 ATXN1
